Organism: Xenopus laevis
Source: Gene Ontology annotations
Aspect: biological process
Evidence codes: IEA electronic annotation

Genes annotated directly: acts upstream of or within, IEA (507):
slc39a4.S, aqp9.L, sfxn4.L, slc5a6.L, slc13a5.S, slc26a4.L, slc9a9.L, slc25a45.S, slc35f6.S, aqp5.S, abcd2.S, slc8a3.L, tpte2.S, abca5.S, slco2a1.S, slc25a45.L, kcnq1.S, slco5a1.L, kcng2.L, slc39a3.S, slc25a37.S, slc26a4l.L, slc9b2.S, abcc1.L, slc25a11.L,
slco5a1.S, slc60a2.L, clcn6.L, slc7a1.S, kcnab1.L, slc2a9.L, vdac3.L, slc17a6.S, slc8a2.S, XB5829846.L, slc13a4l.S, slc35f2.L, kcnf1.S, abcb1.L, slc7a5.L, slc12a8.L, slc25a5.S, slc12a3l.S, slc18a3.L, slc5a11.L, abcc6.L, slc30a8.L, aqp8.L, abcd2.L, slc13a4l.L,
slc30a10.S, slc35b1.L, slc22a5.L, slc47a2.S, slc16a1.L, clcn5.L, slc35f4.S, sv2b.L, slc17a9.S, clcn3.L, spns1.S, kcnd3.S, slc25a26.L, slc7a11.L, slc39a2.L, trpv2.S, slc7a13.S, slc40a1.L, kcnv1.L, flvcr2.L, aqp11.L, slc2a13.S, slc9a1.S, tap1.L, slc26a2.S,
slc26a9.S, slc35b3.S, slc2a10.S, slc39a10.S, slc12a9.L, slc5a1.2.L, kcnh4.L, slc22a23.S, slc25a25.L, slc7a1.L, slc7a3.L, slc60a1.L, slc25a17.L, slc39a1.L, lrrc8b.S, abcc2.L, slc39a12.S, slc5a12.L, slc7a9.S, slc26a5.L, slc17a8.L, slco2b1.L, slc12a4.L, slc25a29.L, slc7a8.L,
abca3.S, slc24a3.S, kcna2.S, slc25a4.S, tmem266.L, slc24a5.L, ucp2.S, slc30a6.S, slc39a8.L, abcb9.L, slc8b1.L, tpcn1.L, tomm40l.S, slc35b4.L, slc5a3.S, slc37a2.S, aqp7.S, slc25a30.L, slc25a21.L, slc17a5.L, slc44a5.S, slc8a1.L, slc12a2.L, slc7a4.S, kcnc2.S,
abca5.L, slco1a2.L, slc60a1.S, kcnv2.L, slc25a37.L, kcnd1.S, slc26a2.2.S, slc25a30.S, slc15a4.S, abcb8.L, slc45a4.S, slc7a2.S, trpa1.S, slc30a5.L, slc25a23.L, slc2a2.S, XB5954440.L, slc26a4.S, kcng3.S, slc7a5.S, slc43a2.S, slco2a1.L, slc30a4.S, kcng4.S, slc25a16.S,
slc8a3.S, slc39a9.L, clcn2.S, slc39a14.L, slc44a4.L, slc75a1.L, lrrc8d.S, slc71a1.S, sfxn3.L, abcd3.S, slc18a3.S, aqp1.S, slc25a1.L, trpv2.L, slc7a7.S, slc25a17.S, slc40a1.S, slc9a4.S, slc12a5.S, slc15a4.L, abcg2.S, hvcn1.L, trpv4l.2.L, cnga2.L, slc35b2.S,
slc22a4.S, slc25a25.S, abca12.S, kcna6.L, kcns1.L, slc13a2.L, slc7a8.S, slc23a2.S, slc25a42.L, slc43a2.L, slc39a1l.S, slc25a24.L, sat2.L, tpcn2.L, slc18a2.L, slc49a4.L, slc9a7.S, slc39a3.L, lrrc8d.L, cnga3.L, ryr3.L, slc24a4.L, lrrc8e.2.L, cat1.L, slc30a2.S,
trpc5.L, slc26a4.3.L, slc5a5.L, slc9a4.L, kcnq4.S, slc16a2.L, ucp1.L, trpm3.S, slc7a2.L, slc16a9.S, slc9a1.L, kcnb2.S, slc25a42.S, aqp3.S, slc30a1.L, slc16a9.L, slc30a6.L, flvcr1.L, kcna1.L, slc22a31.L, mfsd14b.S, aqp1.L, abcc5.L, slc22a2.L, slc26a10.S,
slc43a1.L, gpr155.S, slc22a23.L, slc45a2.L, kcng4.L, sfxn2.S, flvcr1.S, slc44a1.L, kcnh3.L, slc44a3.L, sv2c.L, kcng2.S, mfsd14bl.L, slc35f6.L, slc16a2.S, slc39a14.S, slc26a4.3.S, sv2a.S, slc17a9.L, abcd1.L, slc30a8.S, sv2c.S, slc12a1.L, slc45a3.L, slc30a5.S,
slc26a7.L, slc9d1.L, slc46a2.L, slc2a9l.L, abcb6.L, slc25a32.L, aqp8.S, slc26a2.L, tap2.L, abcc3.L, ryr1.L, kcnh5.S, scn5a.S, slc39a7.L, slc25a40.L, slc24a5.S, slc67a1.L, aqp2.L, slc44a2.L, slc16a1.S, gpr155.L, slc2a7.L, slc49a3.S, slc25a24.S, sfxn1.L,
slc5a2.L, slc2a9l.S, slc2a12.L, slc9a8.S, slc22a6.S, lrrc8e.L, slc30a4.L, slc46a3.L, trpv4.L, nalcn.S, kcnb1.S, vdac1.S, slc25a19.L, slc7a6.L, slc25a4.L, slc26a6.2.L, abca3.L, slc15a2.S, slc26a1.L, kcnd3.L, slc5a3.L, cacna1s.S, slc22a20.L, scn5a.L, tpte2.L,
slc45a1.L, kcnq1.L, slc25a22.S, kcns3.S, slc19a2.S, slc60a2.S, slc16a14.S, scn1a.S, kcnab2.S, slco1b3.S, aqp3.L, slc25a22l.L, slc30a10.L, slc9b2.L, slc45a4.L, spns2.S, slc5a7.L, abcg2.L, trpm3.L, slc39a13.L, cacna1b.S, slc7a9.L, slc16a6.S, slc12a4.S, slc25a22l.S,
slc44a1.S, slc39a8.S, slc5a8.L, slc39a1l.L, itpr1.L, slc39a7.S, sv2b.S, slco1b3.L, kcna3.S, cftr.S, slc9a5.L, slc39a6.S, trpc5.S, abcg1.L, slco3a1.L, abcc4.L, kcnma1.L, slc37a3.L, kcnc1.S, svop.L, aqp9.S, vdac1.L, kcna7.L, kcna10.S, itpr1.S,
slc16a12.S, slc15a2.L, kcna4.S, slc13a5.L, slc30a2.L, slc22a15.2.S, aqp7.L, slc2a6.L, slc39a9.S, spns1.L, kcnh6.S, slc25a5.L, abcc10.L, slc18a1.S, slc13a2.S, abca4.L, kcna1.S, sfxn5.L, slc30a1.S, slc25a13.L, clcn7.L, slc22a7.L, abca1.S, slc22a16.L, clcn3.S,
slc26a11.L, mfsd1.L, slc25a47.L, slc30a3.L, mfsd8.L, sv2a.L, slc25a12.L, slco3a1.S, kcnf1.L, trpv4.S, kcnab1.S, slc24a2.L, slc30a7.L, trpv5.L, slc2a3.L, slc39a11.L, slc25a43.L, lrrc8a.L, lrrc8b.L, tomm40.S, slc2a11.L, abcd1.S, slc2a13.L, slc16a14.L, slc25a36.S,
slc71a1.L, abcc13.L, slc5a9.L, slc9a6.L, ucp2.L, slc37a4.L, slc25a29.S, slc16a6.L, slc16a10.S, trpa1.L, slc37a2.L, slc49a4.S, slc30a9.S, slc12a5.L, slc26a5.S, slc30a7.S, slco4a1.L, slc22a15.L, slc9a7.L, tomm40.L, aqp4.L, slc16a7.L, XB5993457.S, hvcn1.S, kcna10.L,
lrrc8a.S, XB964897.L, slc47a1.L, slc7a7.L, slc75a1.S, slc35f4.L, slc25a39.L, kcna7.S, abca8.L, XB5937757.L, kcnh5.L, trpv6.L, kcnab2.L, slc39a10.L, cacna1c.S, slc2a4.L, slc44a2.S, mip.L, slc22a4.L, slc7a14.S, slc46a1.L, slc17a7.S, slc16a10.L, vdac2.S, slc13a3.L,
slc24a4.S, slc35f1.L, slc7a2.2.L, kcna6.S, slc25a13.S, abcb11.2.S, slc5a12.S, cacna1i.L, slc8b1.S, abca2.L, slc17a5.S, slc37a1.S, lrrc8c.L, cftr.L, abcb7.L, slc23a3.S, kcna3.L, slc7a10.L, slc39a13.S, kcna2.L, slc7a4.L, slc7a11.S, mfsd14bl.S, slc22a8.S, kcng3.L,
slc67a2.L, slc12a6.S, slc2a2.L, slc2a1.L, slc8a2.L, trpm8b.L, oca2.L, slc39a5.L, slc12a2.S, slc16a7.S, slc23a2.L, slc17a7.L, slco4c1.L, slc37a1.L, kcna5.L, slc30a9.L, cnga1.L, slc8a1.S, slc25a16.L, slc7a14.L, mfsd14b.L, kcnq2.L, mip.S, trpm8.L, slc26a9.L,
slc16a3.L, ucp1.S, slc16a3.S, aqp2.S, slc17a8.S, slco2b1.S, slc35b1.S

Further genes annotated to more specific terms (243):
ankh.S, atp1a1.L, atp1b1.S, atp2b1.S, atp2b2.L, atp2b2.S, atp2b3.S, atp2b4.S, atp5f1a.L, atp5f1a.S, atp5f1b.L, atp5f1b.S, atp5mc2.L, atp5mc2.S, atp5mc3.L, atp5mc3.S, atp6v0a1.L, atp6v0a1.S, atp6v0a2.L, atp6v0a4.L, atp6v0b.L, atp6v0b.S, atp6v0c.L, atp6v0c.S, atp6v0d1.L,
atp6v0d2.L, atp6v0e1.L, atp6v0e1.S, atp6v0e2.S, atp6v1a.L, atp6v1a.S, atp6v1al.L, atp6v1b1.L, atp6v1b2.L, atp6v1b2.S, atp6v1c1.L, atp6v1c1.S, atp6v1c2.L, atp6v1c2.S, atp6v1e1.L, atp6v1e1.S, atp6v1f.L, atp6v1f.S, atp6v1g1.S, atp6v1g2.L, atp6v1g2.S, atp6v1g3.L, atp6v1g3.S, atp6v1h.L, atp6v1h.S,
atp7a.L, cacnb1.L, cacnb1.S, cacnb2.L, cacnb2.S, cacnb3.L, cacnb3.S, cacnb4.L, cacnb4.S, cacng1.L, cacng1.S, cacng4.L, cacng4.S, chrna1.2.L, chrna1.L, chrna1.S, chrna2.L, chrna2.S, chrna4.L, chrna4.S, chrna7.L, chrna7.S, chrnb1.L, chrnb2.S, chrnb3.L,
chrnb3.S, chrnd.L, chrne.L, chrng.L, fkbp1a.L, gabra2.L, gabra2.S, gabra5.L, gabra5.S, gabra6.S, gabrb1.L, gabrb2.L, gabrb3.L, gabrb3.S, gabrg2.L, gabrr2.L, gabrr2.S, glra2.L, glra2.S, glra3.L, glra3.S, glrb.L, glrb.S, grin1.L, grin1.S,
grin2a.L, grin2c.L, htr3a.L, htr3b.L, kcnj1.L, kcnj1.S, kcnj11.L, kcnj11.S, kcnj21.L, kcnj21.S, kcnj8.L, kcnj8.S, kcnk1.L, kcnk1.S, kcnk10.L, kcnk10.S, kcnk13.L, kcnk13.S, kcnk15.L, kcnk15.S, kcnk16.L, kcnk2.L, kcnk2.S, kcnk5.S, kcnk6.L,
kcnk6.S, kcnk7.L, kcnk9.L, letm1.L, letm1.S, lonp2.L, lrrc38.L, lrrc52.L, lrrc52.S, lrtm2.S, micu1.S, micu2.L, micu2.S, micu3.L, mpc1.S, mpc2.S, nnt.L, nnt.S, otop1.2.L, otop1.S, otop2.S, otop3.L, p2rx1.L, p2rx2.L, p2rx4.L,
p2rx5.L, p2rx5.S, p2rx7.L, pam16.L, pam16.S, pex10.L, pex10.S, pex12.L, pex12.S, pex13.L, pex14.L, pex14.S, pex2.L, pex5.S, rhag.S, rhbg.L, rhbg.S, rhcg.L, rhcg.S, rhd.S, rtn2.L, scara5.S, scnn1a.L, scnn1a.S, scnn1b.L,
scnn1b.S, scnn1g.L, scnn1g.S, slc19a1.L, slc1a2.L, slc1a3.L, slc1a3.S, slc1a5.L, slc1a5.S, slc1a6.L, slc1a6.S, slc1a7.L, slc1a7.S, slc25a3.L, slc25a3.S, slc28a1.L, slc28a3.L, slc29a1.L, slc29a1.S, slc29a2.L, slc29a3.L, slc29a3.S, slc31a1.L, slc31a1.S, slc31a2.S,
slc33a1.L, slc33a1.S, slc35a1.L, slc35a1.S, slc35a2.L, slc35a2.S, slc35a3.2.L, slc35a3.2.S, slc35a3.L, slc35a4.S, slc35a5.L, slc35a5.S, slc35d4.L, slc41a2.L, smdt1.L, smdt1.S, tcirg1.L, timm21.L, timm21.S, timm23.L, timm44.S, tmem120a.L, tmem144.L, tmem38a.L, tmem38a.S,
tmem38b.L, tmem38b.S, tomm20.S, tomm7.L, tram1.L, tram1.S, tram2.L, tram2.S, trpc1.L, trpc1.S, trpc4.L, ttyh1.L, ttyh1.S, ttyh2.S, ttyh3.S, XB5799637.L, XB5813854.L, xpr1.L

GO term: transmembrane transport
The process in which a solute is transported across a lipid bilayer, from one side of a membrane to the other.
Identifier: GO:0055085
Synonyms: membrane transport
Parent terms: is a transport; is a cellular process
Child terms with annotated genes: amino acid transmembrane transport (26); xenobiotic transmembrane transport (1); nitrate transmembrane transport (1); nucleotide-sugar transmembrane transport (11); carbohydrate transmembrane transport (6); monoatomic ion transmembrane transport (229); phosphate ion transmembrane transport (5); vitamin transmembrane transport (2); oligopeptide transmembrane transport (3); xenobiotic export from cell (2); protein transmembrane transport (26); ammonium transmembrane transport (8); purine-containing compound transmembrane transport (13); hydrogen peroxide transmembrane transport (2); import across plasma membrane (13); export across plasma membrane (4); cytosol to Golgi apparatus transport (4); nucleoside transmembrane transport (7); nucleotide transmembrane transport (8); S-adenosyl-L-methionine transmembrane transport (1); sulfate transmembrane transport (8); carboxylic acid transmembrane transport (28); mitochondrial transmembrane transport (17)
